urogenital system development
Macaca mulatta, Gene Ontology annotations

The process whose specific outcome is the progression of the urogenital system over time, from its formation to the mature structure.

Identifier: GO:0001655
Parent terms: is a system development; is a animal gross anatomical part developmental process
Child terms with annotated genes: prostate gland development (4); cloaca development (1)
Aspect: biological process
Evidence codes: IBA biological aspect of ancestor; IEA electronic annotation

Genes annotated directly (2):
- OSR1 (odd-skipped related transcription factor 1): involved in, IBA; IEA
- OSR2 (odd-skipped related transciption factor 2): involved in, IBA

Genes annotated directly: involved in, IEA (4):
EPHB2, EPHB3, FOXB1, NKX3-1

Further genes annotated to more specific terms (4):
CRIP1, PSAP, SOX9, WNT11
